# NECAB1

Organism: Homo sapiens
Source: miEAA, miRTarBase mature

microRNAs (21):
hsa-miR-3074-3p, hsa-miR-6505-3p, hsa-miR-567, hsa-miR-335-5p, hsa-miR-297, hsa-miR-617, hsa-miR-362-3p, hsa-miR-8485, hsa-miR-6883-3p, hsa-miR-1277-5p, hsa-miR-8063, hsa-miR-338-5p, hsa-let-7c-3p, hsa-miR-4282, hsa-miR-5582-5p, hsa-miR-4698, hsa-miR-223-5p, hsa-miR-3941, hsa-miR-603, hsa-miR-329-3p, hsa-miR-4719
